Gene set: PMC8477010-Table 7.XLSX-C5 CC - Up-Unnamed 18
Species: Homo sapiens
Database: Enrichr library Rummagene signatures
Study: PMC8477010
Set type: gene sets mined from supplementary tables of open-access papers
Resource: https://rummagene.com/

Labelled up (81):
- AQR (aquarius intron-binding spliceosomal factor)
- BCAS2 (BCAS2 pre-mRNA processing factor)
- BUD13 (BUD13 spliceosome associated protein)
- BUD31 (BUD31 spliceosome associated protein)
- CASC3 (CASC3 exon junction complex subunit)
- CDC40 (cell division cycle 40)
- CDC5L (cell division cycle 5 like)
- CRNKL1 (crooked neck pre-mRNA splicing factor 1)
- CWC15 (CWC15 spliceosome associated protein)
- CWC22 (CWC22 spliceosome associated protein)
- CWC27 (CWC27 spliceosome associated cyclophilin)
- DHX15 (DEAH-box helicase 15)
- DHX8 (DEAH-box helicase 8)
- EFTUD2 (elongation factor Tu GTP binding domain containing 2)
- EIF4A3 (eukaryotic translation initiation factor 4A3)
- GCFC2 (GC-rich sequence DNA-binding factor 2)
- HTATSF1 (HIV-1 Tat specific factor 1)
- IK (IK cytokine)
- LSM2 (LSM2 homolog, U6 small nuclear RNA and mRNA degradation associated)
- LSM3 (LSM3 homolog, U6 small nuclear RNA and mRNA degradation associated)
- LSM4 (LSM4 homolog, U6 small nuclear RNA and mRNA degradation associated)
- LSM5 (LSM5 homolog, U6 small nuclear RNA and mRNA degradation associated)
- LSM6 (LSM6 homolog, U6 small nuclear RNA and mRNA degradation associated)
- LSM7 (LSM7 homolog, U6 small nuclear RNA and mRNA degradation associated)
- LSM8 (LSM8 homolog, U6 small nuclear RNA associated)
- LUC7L (LUC7 like)
- LUC7L2 (LUC7 like 2, pre-mRNA splicing factor)
- LUC7L3 (LUC7 like 3 pre-mRNA splicing factor)
- MFAP1 (microfibril associated protein 1)
- NAA11 (N-alpha-acetyltransferase 11, NatA catalytic subunit)
- PHF5A (PHD finger protein 5A)
- PLRG1 (pleiotropic regulator 1)
- PPIE (peptidylprolyl isomerase E)
- PPIL1 (peptidylprolyl isomerase like 1)
- PRPF18 (pre-mRNA processing factor 18)
- PRPF19 (pre-mRNA processing factor 19)
- PRPF3 (pre-mRNA processing factor 3)
- PRPF31 (pre-mRNA processing factor 31)
- PRPF38A (pre-mRNA processing factor 38A)
- PRPF39 (pre-mRNA processing factor 39)
- PRPF4 (pre-mRNA splicing tri-snRNP complex factor PRPF4)
- PRPF40A (pre-mRNA processing factor 40A)
- PRPF40B (pre-mRNA processing factor 40B)
- PRPF6 (pre-mRNA processing factor 6)
- PRPF8 (pre-mRNA processing factor 8)
- RBM22 (RNA binding motif protein 22)
- RBMX2 (RNA binding motif protein X-linked 2)
- RNF113A (ring finger protein 113A)
- SART1 (spliceosome associated factor 1, recruiter of U4/U6.U5 tri-snRNP)
- SF3A1 (splicing factor 3a subunit 1)
- SF3A2 (splicing factor 3a subunit 2)
- SF3A3 (splicing factor 3a subunit 3)
- SF3B1 (splicing factor 3b subunit 1)
- SF3B2 (splicing factor 3b subunit 2)
- SF3B3 (splicing factor 3b subunit 3)
- SF3B4 (splicing factor 3b subunit 4)
- SF3B5 (splicing factor 3b subunit 5)
- SMU1 (SMU1 DNA replication regulator and spliceosomal factor)
- SNRNP40 (small nuclear ribonucleoprotein U5 subunit 40)
- SNRPA1 (small nuclear ribonucleoprotein polypeptide A')
- SNRPB (small nuclear ribonucleoprotein polypeptides B and B1)
- SNRPB2 (small nuclear ribonucleoprotein polypeptide B2)
- SNRPC (small nuclear ribonucleoprotein polypeptide C)
- SNRPD1 (small nuclear ribonucleoprotein D1 polypeptide)
- SNRPD2 (small nuclear ribonucleoprotein D2 polypeptide)
- SNRPD3 (small nuclear ribonucleoprotein D3 polypeptide)
- SNRPE (small nuclear ribonucleoprotein polypeptide E)
- SNRPF (small nuclear ribonucleoprotein polypeptide F)
- SNRPG (small nuclear ribonucleoprotein polypeptide G)
- SNRPGP15 (small nuclear ribonucleoprotein polypeptide G pseudogene 15)
- SNRPN (small nuclear ribonucleoprotein polypeptide N)
- SNURF (SNRPN upstream open reading frame)
- SNW1 (SNW domain containing 1)
- SRRM2 (serine/arginine repetitive matrix 2)
- SYF2 (SYF2 pre-mRNA splicing factor)
- TFIP11 (tuftelin interacting protein 11)
- TXNL4A (thioredoxin like 4A)
- U2AF2 (U2 small nuclear RNA auxiliary factor 2)
- WBP4 (WW domain binding protein 4)
- XAB2 (XPA binding protein 2)
- ZMAT2 (zinc finger matrin-type 2)
